Organism: Danio rerio
Source: FishEnrichr library GO Cellular Component 2018
Set type: genes annotated to a Gene Ontology cellular component

Genes (33):
casd1, ergic2, ergic3, ier3ip1, qsox1, qsox2, rer1, samd8a, sgms1a, sgms1b, sgms2a, sgms2b, si:ch211-225b10, slc35a1, slc35a2, slc35a3a, slc35a3b, slc35a4, slc35a5, slc35b1, slc35b2, slc35b3, slc35b4, sys1, tex261,
tpst1, tvp23b, ubiad1, unc50, yif1a, yif1b, zdhhc15b, zgc:112148

Gene list: integral component of Golgi membrane (GO:0030173)
